hsa-miR-4770
Homo sapiens, Harmonizome dataset TargetScan Predicted Conserved microRNA Targets

Link: http://www.targetscan.org/cgi-bin/targetscan/vert_70/targetscan.cgi?mirg=hsa-miR-4770
Set type: microRNA
Association: target gene-microRNA associations predicted using conserved miRNA seed sequences
Measurement: association by computational motif search

Genes (403):
IGFBP5, ATP11C, ATP10A, SLC25A15, UBE2E3, GOLM1, SRSF11, ETV6, MEDAG, AHCYL1, FGF9, ITM2B, ABL2, EARS2, ZNF583, HK2, AKAP6, EPM2AIP1, ASAP3, SECISBP2L, FAR1, DQX1, NSD2, ZSCAN20, DIP2B,
PAN3, SLC39A11, TET1, MSI2, ZNF182, MYO3A, NECAP1, GLI3, MIX23, MAB21L1, CACNA1A, PHF6, ATP6V1A, FOSL2, MAP3K7, PSME4, SIX4, LMO4, MOGS, NPR3, NRSN1, SFMBT2, MCF2, ELK4, GDF10,
TNS3, ATG2B, CRELD1, PCMT1, GNS, UBE2E1, MAPK7, ITGA6, ARID3B, HTR7, ABCC4, RBM24, ARHGAP26, TSC22D3, WWC3, VAPB, NCOA7, GIGYF2, KIF3B, XK, CAPRIN1, DENND1B, TARDBP, NCBP1, STXBP1,
KCND1, RNF6, SCAMP4, RSRC2, BRD2, SRGAP2, KLF5, TTPA, GARIN1B, ZBED5, CSNK1G3, CRLF3, EFS, DOCK2, PRPF19, ZNF526, PTPN11, GXYLT1, TMEM121, FADS6, LARP4, ADD3, CALM1, ERBB3, CHST10,
FRS2, ATP10B, HTR2C, OTUD4, RGSL1, MIP, USP45, SINHCAF, ZNF236, COL1A1, HABP2, STRN3, SMNDC1, TAOK2, ERAP1, TM2D2, NFATC1, FAM111A, STAC, NEXMIF, MLLT3, GID8, KLC2, GFPT2, GABARAPL1,
MYO6, TRAPPC8, SP7, EGLN1, PC, DCAKD, TSHR, EPG5, EPB41L5, KRAS, NUAK2, SCAF8, TCF20, ZDHHC2, ANKRD12, SERPINE1, FXYD3, MIPOL1, ZC4H2, SELENOI, MAP1B, ENSA, CREBL2, NRAS, A1CF,
ALS2, SLC35A4, AP2B1, ARL15, MYBL2, AFF1, TMEM167B, SLC35F1, REEP3, SVIL, XPO5, UPF1, SYT3, DNAJC3, CCDC149, MFAP3, TMEM135, HHLA2, ABHD17B, MEGF9, RPS6KL1, GCNT1, ASH1L, ZBTB44, NAP1L4,
PRKCE, FMN1, TUB, PLAU, COL5A3, PDIA6, SIDT1, BBS9, CCN2, KRT80, CD44, DAPK1, NFIC, CALN1, KAT7, AFAP1L2, MARCHF3, TNP1, MAF, FAM117A, ZHX3, PDPR, PLEKHG2, GRIPAP1, PUS10,
VAMP7, PHTF2, SVEP1, ITGB8, BCORL1, MSR1, TMEM41B, SCGB1A1, ERCC6, ADCYAP1R1, OSER1, TAPBP, CACNA1C, COL5A1, PLEKHO2, SSH2, TPM3, PATJ, MRTFB, KANK4, TMEM178B, MARCKS, LIMK2, MEX3C, LIFR,
ARHGEF40, TMEM132B, FBXO46, ZNF148, LIMK1, MOSPD1, SRCIN1, STMN3, CNNM3, GSR, NDFIP1, LBH, ARPC4-TTLL3, HOXA7, UBALD2, UNC5A, PSD3, SLC7A11, PPM1E, KLLN, SDC3, DLG3, SLU7, SLC30A8, TLK2,
RMND5A, MSL1, MBOAT2, TPM4, CPEB2, CACHD1, KCNH8, PDGFRA, WNT5B, IGF2R, SCN2B, SLC25A25, NOVA1, PGK1, SLC39A10, MTPN, RTL9, SLC5A12, CREBZF, TOB2, SLC16A2, FUT4, PPP2R2A, TRPS1, DCLK1,
FAM91A1, DTNB, RER1, SAMD8, AP3M1, EXTL3, PPP2R3A, VPS37A, TRAM2, FNDC3B, CPLX2, ARK2C, HIPK2, LPAR2, EMP1, NLRP1, CCDC184, PPT2, POU2F1, CPD, SMARCD2, RASAL2, SACK1F, GPR180, HDAC7,
HSPB7, DELE1, TRPC5, CTC1, TSKU, YIF1B, TANC2, WSCD1, LOXL4, GFOD2, SOBP, COL5A2, TOR1AIP2, PTGS2, FGF1, PHLDB1, ARHGEF1, BBC3, TMOD2, ADD2, SLC28A3, KMT2D, NRSN2, SEZ6L, KIF1B,
CACNA1E, MDGA1, ATOH8, ENPP1, CBX5, MAPK1, KPNA1, FNDC5, TTYH3, QKI, CNNM1, RASSF6, LRRC8B, ESRRG, CDH5, USP46, TENT4B, RARG, SLC38A2, IQSEC1, MARK2, TXLNB, SPRY3, SLC22A3, SOX6,
MPPED1, LARP1, COX18, SLCO2A1, ZNF618, GRHL2, TET2, CREB5, CTNND1, EPB41, KCNJ10, KCMF1, LASP1, BCL2, CASK, DIXDC1, BSN, PLEKHM3, RALGPS1, DGKB, KCNK10, LSAMP, RLIM, ST8SIA4, PTBP3,
RICTOR, PLXNA4, SEC14L5, AMOTL1, PTPN14, VASH1, ABHD2, C1orf115, TNRC6C, EEF2K, IGF1R, SV2B, AMER1, ZNF275, TSPAN14, AMMECR1, DCX, DDAH1, SESTD1, KCNC1, SH3PXD2A, SMAD3, CBL, KLF13, PLAGL2,
UCK2, ANKRD33B, AKAP13
